# Unc-8 iModulon

Organism: Acinetobacter baumannii AB5075
Source: iModulonDB, dataset precise139
Method: independent component analysis of an RNA expression compendium
Expression variance explained: 1.72%

Member genes:
- ABUW_0041: major facilitator family transporter [Amino acid transport and metabolism]
- alrA (ABUW_0042): aldo/keto reductase [Function unknown]
- gabT (ABUW_0203): 4-aminobutyrate transaminase [Amino acid transport and metabolism]
- ABUW_0334: hypothetical protein [Function unknown]
- mdaB (ABUW_0335): modulator of drug activity B [Function unknown]
- ABUW_1478: cyclase family protein [Function unknown]

Function: Uncharacterized iModulon 8
Category: Uncharacterized
